PMC5728719-elife-28415-fig2-data1.xlsx-13 Front V 15 Leader DE Up txt-Name
Homo sapiens, Enrichr library Rummagene signatures

Study: PMC5728719
Set type: gene sets mined from supplementary tables of open-access papers
Resource: https://rummagene.com/

Labelled up (157):
CLIC6, CHRNA6, ITGA2, LMX1A, SNX18, RGS1, CSMD3, CCM2L, HOXB1, IFIH1, KLHL4, MAL, TEK, PPEF1, HIVEP2, PCGF5, CFAP184, ASTN1, FRS3, LINGO2, NDP, SLC15A2, SEMA7A, MYH13, ACOX3,
RANBP3L, SULT1C3, MYLK2, UNC5D, ANKEF1, NINJ2, MATN3, RAB11FIP5, TNFRSF4, MSS51, ACTA1, SCIN, TAFA5, SLC28A3, VSIR, MGAT4C, LGR6, CRB1, NPY5R, PAQR7, RNF213, KIAA0513, MUC5B, NAALAD2, ADAM8,
TRPC3, HPSE, ADCY8, F2RL2, USP13, DSCAML1, MCTP2, IFI30, GTF2A1L, MCMDC2, SNAP25, PGAP3, COL9A1, GAL3ST1, STMN4, PIK3AP1, SULT1C4, FAM162B, THSD1, CDH10, VIP, TIE1, AIFM3, TRIM27, TAGLN2,
LRRC56, LRRC4C, ARMC3, CARD11, FES, RIPK4, TBX20, TTLL2, LRIG1, ADAMTS7, SLC7A14, CNIH3, ACVRL1, PPM1L, RAC2, MAP3K19, CERS3, UNC93A, NTRK1, CATSPERE, NAV3, INSYN1, SCTR, KCNJ15, NEU4,
KLHL6, IQSEC3, CORO7, FAM110D, TMEM116, SLC4A11, TAGLN, CSMD1, ATP2B2, MROH1, FLT4, CTSZ, CYP11A1, GAB3, ARHGAP25, HAPLN2, SRGN, SPHKAP, EPHA6, FRMPD1, OSR1, MUSTN1, MSLN, OTOGL, SH3TC2,
MBP, TOPAZ1, GATAD2B, SLC18A2, GPRIN3, CDH7, RDH8, CACNG1, ANKRD60, MYO7A, NT5C1A, LGALS2, EDNRB, OPRL1, CYP17A1, CSGALNACT1, CDH5, BEST3, GOLPH3L, GYS2, ZP3, TEKT5, GAD2, GRIN3A, SMPD3,
VNN1, SLC4A4, HNF4G, ADAMTS2, KCNJ8, NKAIN1, DNASE1L3
